Organism: Homo sapiens
Source: Orphanet rare diseases and associated genes

Associated genes (1):
- ZNF341 (zinc finger protein 341): disease-causing germline mutation(s), PMID:30264496

Disease: Autosomal recessive hyper-IgE syndrome due to ZNF341 deficiency
A rare hyper-IgE syndrome characterized by atopic dermatitis (eczema), chronic mucocutaneous candidiasis, and elevated IgE levels due to ZNF341 deficiency. High plasma levels of IgG and low natural killer (NK) cell numbers are observed. Other major clinical features involve recurrent skin infections with skin abscesses and connective tissue abnormalities. Some patients may have recurrent lung infections.
Identifier: ORPHA:641368
Parent terms: is a Genetic immune deficiency with skin involvement; is a Hyper-IgE syndrome; is a Immune deficiency with skin involvement
